negative regulation of ureter smooth muscle cell differentiation
Gallus gallus, Gene Ontology annotations

Any process that stops, prevents, or reduces the frequency, rate or extent of ureter smooth muscle cell differentiation.

Identifier: GO:2000062
Parent terms: is a negative regulation of smooth muscle cell differentiation; is a negative regulation of multicellular organismal process; is a regulation of ureter smooth muscle cell differentiation
Regulates: negatively regulates ureter smooth muscle cell differentiation
Aspect: biological process
Evidence codes: IEA electronic annotation

Genes annotated directly (1):
- SHH (sonic hedgehog): involved in, IEA
